# CDC33

Organism: Saccharomyces cerevisiae
Source: YeastEnrichr library PPI Hubs BioGRID 2018
Set type: interaction partners of the named gene

Genes (121):
AHA1, AIM4, ASC1, BFR1, BRE5, BSP1, CAF20, CBC2, CBK1, CDC28, CDC33, CDH1, CMR1, CSE2, CYR1, DBF2, DED1, DHH1, DSN1, DUN1, EAP1, EBS1, ESF1, FAA4, FRK1,
GBP2, GIS2, HAP2, HEK2, HHF1, HHF2, HHT1, HHT2, HSL1, HSP82, IMD3, IMD4, LHP1, LSM1, LSM2, LSM3, LSM4, LSM7, LTE1, LUC7, MAG2, MLC1, MSL5, MTC5, MUD1,
MUS81, NAB2, NAM8, NOP1, NOP6, PAB1, PAT1, PHO4, PKH3, POL2, PRT1, PSP2, RAD26, ROM2, RPB3, RPL16A, RPL20A, RPS22B, RPS4A, RPS8A, RPS9B, RRI2, RRP5, RTC3, RTK1,
RVS167, SAM50, SAP185, SBP1, SCD6, SCP160, SEN15, SLF1, SMB1, SMY2, SNF4, SPB4, SPT10, SPT21, SRO9, SSA1, SSB2, SSC1, STE20, STO1, SUI2, SUS1, TAF5, TEM1, TIF1,
TIF2, TIF4631, TIF4632, TMA108, TMA46, TOM1, TOR1, TOR2, TRP2, TUB1, UBC, UBP3, ULP2, URN1, UTP20, VMS1, VTS1, XRN1, YCK2, YPK2, YPT53
